Organism: Arabidopsis thaliana
Source: Gene Ontology annotations
Aspect: molecular function
Evidence codes: IDA direct assay; IEA electronic annotation

Genes annotated directly (1):
- PEX22 (peroxin 22): enables, IDA PMID:35595097

Genes annotated directly: enables, IEA (9):
- FZR3 (FIZZY-related 3)
- FZR2 (FIZZY-related 2)
- CDC20.4 (Transducin family protein / WD-40 repeat family protein)
- CDC20.5 (cell division cycle 20.2, cofactor of APC complex-like protein)
- CCS52A2 (cell cycle switch protein 52 A2)
- CDC20.1 (Transducin family protein / WD-40 repeat family protein)
- CDC20.3 (cell division cycle 20.2, cofactor of APC complex-like protein)
- CDC20.2 (Transducin family protein / WD-40 repeat family protein)
- AT5G27945 (Transducin/WD40 repeat-like superfamily protein)

Further genes annotated to more specific terms (1):
- PEX12 (peroxin-12)

GO term: ubiquitin-protein transferase activator activity
Binds to and increases the activity of a ubiquitin-protein transferase.
Identifier: GO:0097027
Parent terms: is a enzyme activator activity; is a ubiquitin-protein transferase regulator activity
Child terms with annotated genes: ubiquitin ligase activator activity (10)
